Organism: Mus musculus
Source: Gene Ontology annotations
Aspect: biological process
Evidence codes: IBA biological aspect of ancestor; IDA direct assay; IEA electronic annotation; IMP mutant phenotype; ISO sequence orthology; ISS sequence or structural similarity

Genes annotated directly (6):
- Pmm2 (phosphomannomutase 2): involved in, IBA
- Gck (glucokinase): involved in, ISS; ISO
- Man1c1 (mannosidase, alpha, class 1C, member 1): acts upstream of or within, ISO
- Pmm1 (phosphomannomutase 1): involved in, ISS; IBA; IEA; ISO
- Man2b1 (mannosidase 2, alpha B1): acts upstream of or within, IMP PMID:10400983; IDA PMID:9305783; IDA PMID:9355733 | involved in, IEA
- Hk1 (hexokinase 1): involved in, ISS; ISO

Genes annotated directly: involved in, IEA (4):
Man2b2, Man2c1, Man2a1, Man2a2

Further genes annotated to more specific terms (1):
- Mpi

GO term: mannose metabolic process
The chemical reactions and pathways involving mannose, the aldohexose manno-hexose, the C-2 epimer of glucose. The D-(+)-form is widely distributed in mannans and hemicelluloses and is of major importance in the core oligosaccharide of N-linked oligosaccharides of glycoproteins.
Identifier: GO:0006013
Synonyms: mannose metabolism
Parent terms: is a hexose metabolic process
Child terms with annotated genes: mannose catabolic process (1)
